Gene set: GALL BLADDER
Species: Homo sapiens
Database: Enrichr library TISSUES Curated 2025
Set type: genes or proteins expressed in a tissue or cell type
Resource: https://tissues.jensenlab.org/Search

Genes (9):
- AGK (acylglycerol kinase)
- CCKAR (cholecystokinin A receptor)
- CENPK (centromere protein K)
- LYRM2 (LYR motif containing 2)
- MLH1 (mutL homolog 1)
- MUC5B (mucin 5B, oligomeric mucus/gel-forming)
- NME5 (NME/NM23 family member 5)
- PMS1 (PMS1 homolog 1, mismatch repair system component)
- ZNF670 (zinc finger protein 670)
